Organism: Homo sapiens
Source: Human Phenotype Ontology gene annotations

Genes with this phenotype in their diseases (36):
- LDLRAP1 (low density lipoprotein receptor adaptor protein 1): Homozygous familial hypercholesterolemia (ORPHA:391665, frequent)
- GLA (galactosidase alpha): Fabry disease (OMIM:301500); Fabry disease (ORPHA:324, occasional)
- TRIM63 (tripartite motif containing 63): hypertrophic cardiomyopathy 31 (OMIM:621270, 2/20)
- XYLT1 (xylosyltransferase 1): autosomal recessive inherited pseudoxanthoma elasticum (OMIM:264800)
- CTLA4 (cytotoxic T-lymphocyte associated protein 4): Granulomatosis with polyangiitis (ORPHA:900, occasional)
- TNNT2 (troponin T2, cardiac type): hypertrophic cardiomyopathy 2 (OMIM:115195, 3/7)
- TTR (transthyretin): ATTRV122I amyloidosis (ORPHA:85451, occasional)
- ACTC1 (actin alpha cardiac muscle 1): hypertrophic cardiomyopathy 11 (OMIM:612098, 2/14)
- APOB (apolipoprotein B): Homozygous familial hypercholesterolemia (ORPHA:391665, frequent)
- PTEN (phosphatase and tensin homolog): Bannayan-Riley-Ruvalcaba syndrome (ORPHA:109, occasional)
- TNNC1 (troponin C1, slow skeletal and cardiac type): hypertrophic cardiomyopathy 13 (OMIM:613243, 2/4)
- PMM2 (phosphomannomutase 2): PMM2-CDG (ORPHA:79318, very rare)
- ABCG8 (ATP binding cassette subfamily G member 8): Homozygous familial hypercholesterolemia (ORPHA:391665, frequent)
- ENPP1 (ectonucleotide pyrophosphatase/phosphodiesterase 1): Pseudoxanthoma elasticum (ORPHA:758, occasional)
- PTPN22 (protein tyrosine phosphatase non-receptor type 22): Granulomatosis with polyangiitis (ORPHA:900, occasional)
- ABCA1 (ATP binding cassette subfamily A member 1): Apolipoprotein A-I deficiency (ORPHA:425, frequent)
- APOE (apolipoprotein E): Dysbetalipoproteinemia (ORPHA:412, occasional)
- IDUA (alpha-L-iduronidase): Hurler syndrome (ORPHA:93473, occasional)
- XYLT2 (xylosyltransferase 2): autosomal recessive inherited pseudoxanthoma elasticum (OMIM:264800)
- APOA1 (apolipoprotein A1): Apolipoprotein A-I deficiency (ORPHA:425, frequent)
- ZMPSTE24 (zinc metallopeptidase STE24): Hutchinson-Gilford progeria syndrome (ORPHA:740, very rare)
- PRTN3 (proteinase 3): Granulomatosis with polyangiitis (ORPHA:900, occasional)
- JAK2 (Janus kinase 2): Polycythemia vera (ORPHA:729, very frequent)
- LCAT (lecithin-cholesterol acyltransferase): Fish-eye disease (ORPHA:79292, occasional)
- JPH2 (junctophilin 2): hypertrophic cardiomyopathy 17 (OMIM:613873, 1/3)
- HLA-DPB1 (major histocompatibility complex, class II, DP beta 1): Granulomatosis with polyangiitis (ORPHA:900, occasional)
- ABCG5 (ATP binding cassette subfamily G member 5): Homozygous familial hypercholesterolemia (ORPHA:391665, frequent)
- LDLR (low density lipoprotein receptor): Homozygous familial hypercholesterolemia (ORPHA:391665, frequent)
- ELN (elastin): Supravalvular aortic stenosis (ORPHA:3193, frequent)
- PNPLA2 (patatin like domain 2, triacylglycerol lipase): Primary triglyceride deposit cardiomyovasculopathy (ORPHA:565612, frequent)
- PCSK9 (proprotein convertase subtilisin/kexin type 9): Homozygous familial hypercholesterolemia (ORPHA:391665, frequent)
- ABCC6 (ATP binding cassette subfamily C member 6): pseudoxanthoma elasticum (OMIM:177850); autosomal recessive inherited pseudoxanthoma elasticum (OMIM:264800); Pseudoxanthoma elasticum (ORPHA:758, occasional)
- HLA-DPA1 (major histocompatibility complex, class II, DP alpha 1): Granulomatosis with polyangiitis (ORPHA:900, occasional)
- CYP27A1 (cytochrome P450 family 27 subfamily A member 1): cerebrotendinous xanthomatosis (OMIM:213700)
- LMNA (lamin A/C): Hutchinson-Gilford progeria syndrome (OMIM:176670); Hutchinson-Gilford progeria syndrome (ORPHA:740, very rare)
- LIPC (lipase C, hepatic type): hyperlipidemia due to hepatic triglyceride lipase deficiency (OMIM:614025, 1/2); Hyperlipidemia due to hepatic triacylglycerol lipase deficiency (ORPHA:140905, frequent)

Phenotype: Angina pectoris
Paroxysmal chest pain that occurs with exertion or stress and is related to myocardial ischemia.
Identifier: HP:0001681
Parent terms: is a Abnormal cardiovascular system physiology
